Organism: Drosophila melanogaster
Source: Alliance of Genome Resources disease annotations
Evidence codes: IEA electronic annotation

Associated genes (17):
- Gprk1 (G protein-coupled receptor kinase 1): marker via orthology, IEA based on GRK2 (Hsa)
- CG10226 (uncharacterized protein): implicated via orthology, IEA based on ABCB1 (Hsa)
- Mdr49 (Multi drug resistance 49): implicated via orthology, IEA based on ABCB1 (Hsa)
- AstC-R2 (Allatostatin C receptor 2): marker via orthology, IEA based on OPRM1 (Hsa) | implicated via orthology, IEA based on OPRD1 (Hsa), OPRM1 (Hsa); IEA based on OPRD1 (Hsa), OPRK1 (Hsa), OPRM1 (Hsa)
- Akt (Akt kinase): marker via orthology, IEA based on Akt1 (Rno)
- AstA-R2 (Allatostatin A receptor 2): implicated via orthology, IEA based on GALR1 (Hsa)
- Mdr50 (Multi drug resistance 50): implicated via orthology, IEA based on ABCB1 (Hsa)
- AstA-R1 (Allatostatin A receptor 1): implicated via orthology, IEA based on GALR1 (Hsa)
- Dop2R (Dopamine 2-like receptor): implicated via orthology, IEA based on DRD2 (Hsa)
- krz (kurtz): marker via orthology, IEA based on ARRB2 (Hsa)
- sick (sickie): implicated via orthology, IEA based on NAV3 (Hsa)
- Gprk2 (G protein-coupled receptor kinase 2): marker via orthology, IEA based on GRK6 (Hsa)
- NPFR (Neuropeptide F receptor): implicated via orthology, IEA based on NPY1R (Hsa)
- sNPF-R (short neuropeptide F receptor): implicated via orthology, IEA based on NPY1R (Hsa)
- Mdr65 (Multi drug resistance 65): implicated via orthology, IEA based on ABCB1 (Hsa)
- cv-2 (crossveinless 2): implicated via orthology, IEA based on BMPER (Hsa)
- Cyp18a1 (Cytochrome P450 18a1): implicated via orthology, IEA based on CYP2D6 (Hsa)

Further genes annotated to more specific terms (52):
- CG8916 (uncharacterized protein)
- Dh44-R1 (Diuretic hormone 44 receptor 1)
- Gabat (gamma-aminobutyric acid transaminase)
- Jhedup (Juvenile hormone esterase duplication)
- Cyp304a1 (Cytochrome P450 304a1)
- kay (kayak)
- Dh44-R2 (Diuretic hormone 44 receptor 2)
- Cyp303a1 (Cytochrome P450 303a1)
- dlg1 (discs large 1)
- Acbp2 (Acyl-CoA binding protein 2)
- CG34274 (uncharacterized protein)
- GluRIB (Glutamate receptor IB)
- Dop1R2 (Dopamine 1-like receptor 2)
- arm (armadillo)
- mAChR-A (muscarinic Acetylcholine Receptor, A-type)
- CCAP-R (Crustacean cardioactive peptide receptor)
- rl (rolled)
- Acbp3 (Acyl-CoA binding protein 3)
- CG34297 (uncharacterized protein)
- CG4757 (uncharacterized protein)
- phtm (phantom)
- Cyp305a1 (Cytochrome P450 305a1)
- Ace (Acetylcholine esterase)
- GluRIA (Glutamate receptor IA)
- ple (pale)
- Fadd (Fas-associated death domain)
- Est-P (Esterase P)
- CG15537 (uncharacterized protein)
- Aldh (Aldehyde dehydrogenase)
- Irk1 (Inwardly rectifying potassium channel 1)
- Nmdar2 (NMDA receptor 2)
- Arc2 (Activity-regulated cytoskeleton associated protein 2)
- Trhn (Tryptophan hydroxylase neuronal)
- Acbp4 (Acyl-CoA binding protein 4)
- PMCA (plasma membrane calcium ATPase)
- AGO1 (Argonaute-1)
- DAT (Dopamine transporter)
- Fas2 (Fasciclin 2)
- SecCl (Secretory chloride channel)
- Acbp1 (Acyl-CoA binding protein 1)
- CG31294 (uncharacterized protein)
- Gad1 (Glutamic acid decarboxylase 1)
- Fkbp59 (FK506-binding protein 59kD)
- CG6980 (uncharacterized protein)
- Lcch3 (Ligand-gated chloride channel homolog 3)
- AP-2mu (Adaptor Protein complex 2, mu subunit)
- GABA-B-R1 (metabotropic GABA-B receptor subtype 1)
- CrebB (Cyclic-AMP response element binding protein B)
- Octalpha2R (alpha2-adrenergic-like octopamine receptor)
- Dop1R1 (Dopamine 1-like receptor 1)
- Nmdar1 (NMDA receptor 1)
- mGluR (metabotropic Glutamate Receptor)

Disease: opiate dependence
A drug dependence that involves the continued use of opiate drugs despite despite problems related to use of the substance.
Identifier: DOID:2559
Synonyms: Disorder, Opioid-Related; Narcotic Abuse; Narcotic Abuses; Narcotic Addiction; Narcotic Dependence; ODS1
Parent terms: is a Narcotic-Related Disorders; is a drug dependence
Child terms with annotated genes: morphine dependence (20); heroin dependence (49)
